Organism: Mus musculus (genes given as human orthologs)
Source: Harmonizome dataset MPO Gene-Phenotype Associations
Set type: phenotype
Association: gene-phenotype associations from phenotyping studies of knockout mice
Measurement: association by various assays depending on phenotype

Genes (7):
- AHSG (alpha 2-HS glycoprotein)
- CASR (calcium sensing receptor)
- CEBPB (CCAAT enhancer binding protein beta)
- KL (klotho)
- LARGE1 (LARGE xylosyl- and glucuronyltransferase 1)
- SGCA (sarcoglycan alpha)
- SGCB (sarcoglycan beta)

Set: calcified muscle
pathologic deposition of calcium salts in muscle (Mammalian Phenotype Ontology, MP_0003199)
Link: http://www.informatics.jax.org/searches/Phat.cgi?id=MP:0003199
